# phytanoyl-CoA dioxygenase activity

Organism: Aspergillus nidulans FGSC A4
Source: Gene Ontology annotations
Aspect: molecular function
Evidence codes: IEA electronic annotation

Catalysis of the reaction: 2-oxoglutarate + O2 + phytanoyl-CoA = 2-hydroxyphytanoyl-CoA + CO2 + succinate.

Genes annotated directly (1):
- ANIA_06051 (phytanoyl-CoA dioxygenase family protein): enables, IEA

Identifier: GO:0048244
Parent terms: is a 2-oxoglutarate-dependent dioxygenase activity
